# viable pear-shaped vegetative cell

Organism: Schizosaccharomyces pombe
Source: PomBase single-locus phenotype annotations

A cell morphology phenotype in which a cell is viable and shaped in the form of a pear in the vegetative growth phase of the life cycle. One end is rounded, while the other resembles an end of a normal rod-shaped cell. The normally shaped end has the same diameter as a wild-type cell.

Genes whose perturbation gives this phenotype (15):
- rga6 (Rho-type GTPase-activating protein Rga6): rga6+ (wild_type, Overexpression, microscopy) PMID:26960792
- meu29 (protein meu29): meu29delta (deletion, experimental phenotypic) PMID:25373780
- efc25 (Ras guanine nucleotide exchange factor efc25): efc25delta (deletion, experimental phenotypic) PMID:25373780; efc25(1-550) (partial_amino_acid_deletion, Not assayed or wild type, microscopy) PMID:12052869
- ogm1 (ER membrane protein O-mannosyltransferase Ogm1): ogm1delta (deletion, microscopy) PMID:15948957
- cys11 (cysteine synthase): cys11delta (deletion, experimental phenotypic) PMID:25373780
- trm112 (methyltransferase complex regulatory subunit Trm112): trm112delta (deletion, experimental phenotypic) PMID:25373780
- end4 (clathrin adaptor End4): end4delta (deletion, experimental phenotypic) PMID:25373780
- aah3 (GPI-anchored glycosyl hydrolase family 13 protein): aah3delta (deletion, experimental phenotypic) PMID:25373780; aah3delta (deletion, microscopy) PMID:16751704; aah3-E253A (amino_acid_mutation, Not assayed or wild type, microscopy) PMID:16751704; 1 more
- ras1 (GTPase Ras1): ras1delta (deletion, microscopy) PMID:36650056; ras1delta (deletion, microscopy) PMID:12052869
- pub1 (HECT-type ubiquitin-protein ligase E3 Pub1): pub1delta (deletion, experimental phenotypic) PMID:25373780
- SPOM_SPBC19C2.10 (BAR adaptor protein): SPBC19C2.10delta (deletion, experimental phenotypic) PMID:25373780
- ogm4 (ER membrane O-mannosyltransferase Ogm4): ogm4delta (deletion, microscopy) PMID:15948957
- pck2 (protein kinase C Pck2): mok3- (unknown, Not assayed or wild type, microscopy) PMID:10087262; pck2::LEU2 (disruption, Null, microscopy) PMID:8491190
- pmr1 (P-type calcium transport ATPase Pmr1): pmr1delta (deletion, microscopy) PMID:31201205; cps5-138 (partial_amino_acid_deletion, Not assayed or wild type, microscopy) PMID:15470240
- mtq2 (eRF1 methyltransferase Mtq2): mtq2delta (deletion, experimental phenotypic) PMID:25373780

Identifier: FYPO:0002903
Synonyms: viable ice cream cone-shaped cell during vegetative growth; viable pear-shaped cell during vegetative growth
Parent terms: is a pear-shaped vegetative cell; is a viable vegetative cell with abnormal cell shape
